protein-glutamic acid ligase activity
Gallus gallus, Gene Ontology annotations

Catalysis of the posttranslational transfer of one or more glutamate residues to a specific residue on a target protein.

Identifier: GO:0070739
Synonyms: protein glutamylase activity; protein-glutamate ligase activity
Parent terms: is a acid-amino acid ligase activity; is a catalytic activity, acting on a protein
Child terms with annotated genes: tubulin-glutamic acid ligase activity (9)
Aspect: molecular function
Evidence codes: IEA electronic annotation

Genes annotated directly (1):
- TTLL4 (tubulin tyrosine ligase like 4): enables, IEA

Further genes annotated to more specific terms (8):
TTLL9, TTLL5, TTLL11, TTLL2, TTLL1, TTLL7, TTLL6, TPGS1
